# lysophosphatidic acid acyltransferase activity

Organism: Sus scrofa
Source: Gene Ontology annotations
Aspect: molecular function
Evidence codes: IBA biological aspect of ancestor; IEA electronic annotation

Catalysis of the transfer of acyl groups from an acyl-CoA to lysophosphatidic acid to form phosphatidic acid.

Genes annotated directly (4):
- ABHD5 (abhydrolase domain containing 5, lysophosphatidic acid acyltransferase): enables, IBA; IEA
- AGPAT3 (1-acylglycerol-3-phosphate O-acyltransferase 3): enables, IEA
- PNPLA3 (patatin like phospholipase domain containing 3): enables, IEA
- SH3GLB1 (SH3 domain containing GRB2 like, endophilin B1): enables, IEA

Genes annotated directly: enables, IBA (5):
- ABHD8 (abhydrolase domain containing 8)
- LPCAT1 (lysophosphatidylcholine acyltransferase 1)
- LPCAT2 (lysophosphatidylcholine acyltransferase 2)
- LPCAT2B (lysophosphatidylcholine acyltransferase 2b)
- LPCAT4 (lysophosphatidylcholine acyltransferase 4)

Further genes annotated to more specific terms (5):
- AGPAT1 (1-acylglycerol-3-phosphate O-acyltransferase 1)
- AGPAT2 (1-acylglycerol-3-phosphate O-acyltransferase 2)
- AGPAT4 (1-acylglycerol-3-phosphate O-acyltransferase 4)
- GPAT3 (glycerol-3-phosphate acyltransferase 3)
- LCLAT1 (lysocardiolipin acyltransferase 1)

Identifier: GO:0042171
Synonyms: LPAAT activity
Parent terms: is a lysophospholipid acyltransferase activity
Child terms with annotated genes: 1-acylglycerol-3-phosphate O-acyltransferase activity (9)
